Organism: Mus musculus
Source: miEAA, miRWalk GO mature

microRNAs (6):
mmu-miR-340-5p, mmu-miR-219a-5p, mmu-miR-362-5p, mmu-miR-149-5p, mmu-let-7b-5p, mmu-miR-223-3p

microRNA set: GO0031226 intrinsic to plasma membrane
